Organism: Saccharomyces cerevisiae S288C
Source: Alliance of Genome Resources disease annotations
Evidence codes: IEA electronic annotation; IMP mutant phenotype; ISS sequence or structural similarity

Associated genes (2):
- ELP3 (Elongator subunit ELP3): implicated via orthology, IEA based on elpc-3 (Cel)
- IKI3 (Elongator subunit IKI3): implicated, IMP PMID:26261306; ISS based on ELP1 (Hsa) PMID:25450681; ISS based on ELP1 (Hsa) PMID:26261306 | implicated via orthology, IEA based on ELP1 (Hsa), Elp1 (Mmu), elpc-1 (Cel)

Disease: familial dysautonomia
A hereditary sensory and autonomic neuropathy characterized by progressive degeneration of sensory and autonomic neurons with congenital or neonatal onset resulting in impaired pain and temperature perception and profound dysautonomia that has material basis in homozygous or compound heterozygous mutation in the ELP1 gene on chromosome 9q31. Common signs and symptoms include gastrointestinal dysfunction with vomiting crises, recurrent aspiration pneumonia, altered sensitivity to pain and temperature, extreme blood pressure variability with postural hypotension, hypotonia, decreased or absent deep tendon reflexes, decreased taste and absence of fungiform papillae of the tongue, alacrima, and early or sudden death.
Identifier: DOID:11589
Synonyms: dominant hereditary sensory neuropathy, type 3; dominant hereditary sensory neuropathy, type III; DYS; familial autonomic nervous dysfunction; FD; hereditary and autonomic neuropathy, type III
Parent terms: is a hereditary sensory and autonomic neuropathy; is a autosomal recessive disease; is a syndrome; is a Primary Dysautonomias
